Pfkfb4
Mus musculus, miEAA, miRTarBase mature

microRNAs (2):
- mmu-miR-136-5p
- mmu-miR-15a-5p
